microRNA set: AUP1
Species: Homo sapiens
Database: miEAA, miRTarBase mature

microRNAs (8):
- hsa-let-7b-5p
- hsa-miR-16-5p
- hsa-miR-26b-5p
- hsa-miR-320a-3p
- hsa-miR-484
- hsa-miR-7-5p
- hsa-miR-877-3p
- hsa-miR-92a-3p
